Gene set: Nephrogenic rest
Species: Homo sapiens
Database: Enrichr library DisGeNET
Set type: genes associated with a disease
Resource: https://www.disgenet.org

Genes (13):
- ACVR2B (activin A receptor type 2B)
- AMER1 (APC membrane recruitment protein 1)
- BMPER (BMP binding endothelial regulator)
- CTNNB1 (catenin beta 1)
- DIS3L2 (DIS3 like 3'-5' exoribonuclease 2)
- GLIPR1 (GLI pathogenesis related 1)
- GPC3 (glypican 3)
- HGF (hepatocyte growth factor)
- IGF2 (insulin like growth factor 2)
- MIR192 (microRNA 192)
- MIR200C (microRNA 200c)
- WT1 (WT1 transcription factor)
- WT1-AS (WT1 antisense RNA)
